Transcription factor: Ndrg1 (N-myc downstream regulated gene 1)
Species: Mus musculus
Database: TransmiR v3, literature

Repressed microRNAs (1):
- mmu-mir-146a: L929, ChIP; PMID 30018336
